Transcription factor: SMAD9 (SMAD family member 9)
Species: Homo sapiens
Database: ChEA3 tissue library, innate immunity
Content: genes co-expressed with the factor in samples of this tissue

Co-expressed genes (300):
OSBPL6, RIMS2, ANKS1B, BMPR1B, ACVR2B, RNF152, EFNA5, ZNF462, LIX1, DNASE1, INPP5F, KLHL30, SKINT1L, CHST6, EYA1, AC008565.1, NEUROD1, ASB3, ZNF397, LHX9, RP11-24B13.2, SHISA2, NHSL1, PCDHA5, COL8A1,
EEF1A1P31, FBXL17, SRGAP1, EXPH5, FANK1, CDIN1, ZSCAN30, RP5-928E24.4, SHH, TBC1D8B, TTC19, SLC24A2, AC004386.4, ZBTB25, PLAG1, RP11-354K4.1, PRRT2, PRKAR2A, RP11-628J14.1, TRMT9B, RP11-324H7.1, ARHGEF26, AC006509.7, FGF8, SPATA17,
PKP2, CNDP1, KPNA5, LLNLF-187D8.1, DPP6, DNAL1, CDH19, PLD5, TRIM59, KAT7, SLC35A3, ARID5B, CNOT7, RUFY2, CEP41, SLC4A1, MIX23, Z97634.3, MARCKSL1P2, NAALADL2, SLC60A2P1, SLC3A1, RAPGEF4, SHOX, CSMD3,
SYT14, FSIP2, ERBB3, CFAP54, CTD-2062F14.2, ANK3, ZDHHC15, CLDN11, ATP10B, TMEM212, SCYL3, PLEKHH2, SIX3, NMD3, TTLL5, GOLGA6L6, TMEM182, ZC3H8, FGF12, PCSK5, FRK, RNF215, SLC9A4, SULT1B1, COG8,
ZBTB8B, RNFT2, RPS3AP46, HERC2P5, GSTO2, MGA, MCF2L2, SLC13A5, U2AF1L4, CPEB1, RP11-229P13.2, POTEC, COMP, RASEF, HERC2P8, CTB-95D12.1, GEMIN6, GABBR2, FGF13, ZNF688, ZBTB8A, PTPN14, MGAT4C, GRAMD4P3, DCD,
INTU, UBXN6, RP11-38O23.4, ABCC9, H4C15, TMEM45A, MAB21L3, KSR2, LRRC74BNL, SPP2, EFHC1, ODF2L, REXO1L1P, NCAM1, GPLD1, KCNE4, ORC4, PGM5P2, RIC8B, GSDMB, PDZD8, CCBE1, CYP3A5, OR9Q1, MMS22L,
MSI1, RILPL1, LCLAT1, CYP46A1, RP11-325O24.5, ZNF546, FANCD2, RAD54L2, TBC1D32, HEPACAM, ZNF471, CLSPN, DNAI4, LETM1, AFG2A, ARHGEF10, NRN1, GJD2, NAV3, SPIRE2, GYG2P1, TRIML2, NPFFR1, RIC3, IGSF9,
RPSAP48, ADAM32, HTN3, RP11-503N18.5, GALNT9, RP5-994D16.11, ZNF285, VLDLR, HTN1, ASTN2, SPINK9, TOGARAM2, CFAP74, ADAMTSL3, CTD-2521M24.4, HNRNPA1P54, FAM197Y8, CCNI2, CCDC122, CDHR3, RP11-93O17.2, WDPCP, AP002962.1, STK31, LPA,
CCDC169, FAM107A, HERC2P4, CHST12, PPM1K, RP11-473E1.1, PLA2R1, SRRM4, CDC27P1, ZNF527, ANKRD30B, FLVCR1, HAS2, GUSBP3, RPGRIP1L, METTL2A, MS4A2, AC156455.2, ZNF280B, IRAK1BP1, SENP5, KCNJ6, RP11-154D6.2, NOPCHAP1, ZNF835,
FAM228B, FAM227A, FBXO15, PLEKHA6, AC009060.1, GOLGA6L2, MINAR2, ZNF859P, MARVELD2, PROX1, MECOM, ACTR3BP2, KB-1980E6.2, WDR43, TMEM68, RP11-307A17.2, AARD, ZNF891, FAM120C, YIPF4, GLIPR1L2, RP11-749H20.3, SCAI, MAGEB18, RP11-407A16.8,
FAR2P2, RP11-707M1.1, CCDC180, ETFBKMT, KNCN, ZNG1C, PPIAL4G, KLRD1, NEK5, RP11-526A4.1, PCDHB1, MC2R, ZNF70, PIAS2, PDE10A, DNMT3A, RPS6KA5, AC073551.1, GANC, PCDHA4, CACNA1D, TMTC3, RP5-1155K23.4, HYKK, MIPOL1,
CYP2AC1P, SAG, MARVELD3, SLC4A5, HERC4, RBM22P2, CFAP69, RP11-814E24.1, CDY1B, HOXB13, CYP2C9, TCF21, AC013442.1, TFDP2, GPR155, SLX4IP, MYLK3, PNPT1P2, ANKRD36BP2, CACNA1A, RP11-350O14.18, VWDE, ZNF83, SCN2B, MANSC1
